# ZNF846 (zinc finger protein 846)

Organism: Homo sapiens
Source: ChEA3 tissue library, fibroblast
Content: genes co-expressed with the factor in samples of this tissue

Co-expressed genes (300):
RPL19P18, RPL7AP12, AC108059.1, MED28P4, SOCS5P4, ACTG1P18, RPL36P18, HIGD1AP5, LILRA6, IQCH, RAP2B, CFHR4, IRAK4, FUT6, CEACAM22P, TMEM105, DMC1, PRSS40A, CTB-134H23.3, STAT2, SAT1, EEF1A1P2, ZNF558, RP11-73B8.1, GGT6,
RPL7P61, RP11-9D8.1, IARS2P1, RPL3P6, HYAL4, PRR19, AGXT, ACER1, CLEC4M, AC007325.1, AC007256.5, CLEC4C, CAGE1, RPL37P3, SH2D6, RSPH10B2, GP6, PGAM1P9, RSPH10B, NLRP12, SERPINA10, RNF223, CSNK1A1, DGKB, RXFP1,
DPYSL2, SEC14L4, TCF23, EEF1A1P25, AC156455.2, SLC14A2, CFAP107, ZDHHC8BP, CTD-2547L16.3, IYD, FGD5P1, NR1I3, TXLNGY, TNFSF14, GFI1B, CYP2B7P, TASL, RASSF6, MKRN9P, CTD-3236F5.1, RP11-307A17.2, RPL21P2, TRA2A, PTPN7, TGIF1P1,
IFT20, CHP1, TMEM52B, AC004076.7, FTLP5, RPS16P9, SIDT1, VAV1, C2orf81, PDE6A, CFAP97D1, RP11-229M1.2, RP11-264F23.1, RPL36AP15, RBMS3, GTF2IRD2P1, PON3, APOC1P1, RUNX1T1, RP11-74M13.4, PTEN, SLC47A2, LDHBP2, SPCS2P4, SFTPB,
ZKSCAN3, HSP90AA6P, AC092570.4, ZNF662, GAPDHP2, FNIP1, MTND2P38, ARPC3P2, YWHAQP5, DMBT1L1, RP11-288E14.2, RP11-111F16.2, NUDT19, CR1, EEF1A1P36, CIROZ, NOS2P3, ANKRD36, ZNF366, RPL17P1, ZNF197, SLC22A11, RRN3P1, RP11-809N15.3, FAM114A1,
RP1L1, CLEC7A, CFAP221, PDE6C, EEF1GP1, SMPD4P1, TSC1, RP11-89K11.1, AC079834.1, DUTP6, CD300LD, LYL1, CCL22, WBP2NL, PINLYP, LILRB1, IKZF3, AL365202.1, ZNF516, CD300LG, IAH1, GAPDHP28, RP5-1000K24.2, SLFN12L, SENP7,
FOS, INGX, RP11-153M7.3, COL28A1, SLC51A, TXNP6, HAMP, BDH2, CAPZA1, ZNF665, GLTP, RP11-398J16.1, TAS2R4, LRMDA, AC006386.1, AC012005.1, PHAF1, SLC25A5P1, C10orf143, EYS, MZB1, LY9, MCHR2, TCAM1P, HRH4,
TOB1, RP11-64K7.1, PSPN, CNBD2, SLC30A2, TOR1AIP2, AK9, DNAAF1, EPS15P1, ANKRD45, FAM9B, EEF1A1P26, RPL7AP57, POTEH, PLA2G2D, GAPDHP71, PSME2P2, CA6, VSIG1, SIGLEC8, DNAH7, KCNC2, SPATA6L, CDH17, CH17-472G23.2,
RP11-85G20.2, EEF1A1P34, ANKRD36B, SEC22B, RPL7P50, ARL11, TCERG1L, FRMPD3, SLC52A3, RPL3P8, ATP6V0D2, NCMAP, CBFA2T2, RP11-551L14.4, ARID5B, AKIRIN1P2, VSTM1, TRIM58, FTLP2, CTD-2012J19.1, RERG, RPL7P58, ZNF345, ZC3H11B, TFR2,
C6orf62, RP11-484L7.2, LAP3P2, TNFRSF9, RP13-130D24.1, C4BPB, ACSM2A, TBL1XR1, RP11-177B4.1, GP2, ANKLE1, ATP1A4, AC008072.1, AC110926.4, ARHGDIG, FPR1, RP11-444E17.6, OTUD6A, RPL3P9, RP11-339A7.1, ZIM3, NPM1P51, CTD-2313J17.3, CRTAM, AC073551.1,
RPL7P27, EIF4EP2, TRPV1, RP4-728D4.3, ZNF785, UTY, RPS26P55, ABHD1, CREG2, DNAJC24, RPL7P56, C6orf163, RPL5P8, NYAP2, FTLP14, ATP1B4, CTA-313A17.3, PCMTD2, FCRL2, ARL17B, AEBP2, MIER1, PYHIN5P, CABP4, TRPV3,
RP11-420H19.3, LILRB5, PRXL2C, VWA5B1, MAGEB10, CTTN, RP5-1063M23.3, CYP4F8, AGBL4, EIF3KP3, FMO5, RP11-339B9.1, PSG10P, BMS1P1, AC018738.2, WDR93, SHC1P2, SLC39A9, TMEM239, NBPF17P, PRRG4, STMND1, IFITM2, RPSAP63, RPL35AP31
